Gene list: Factor V deficiency
Species: Homo sapiens
Database: Enrichr library Rare Diseases AutoRIF ARCHS4 Predictions
Set type: genes associated with a disease
Resource: https://amp.pharm.mssm.edu/geneshot/

Genes (200):
A2M, SAA4, ACOX2, TNS3, APOC2, ISY1-RAB43, APOB, HNF4A, SERPINA11, ALDH4A1, AGT, SURF4, MLXIPL, SNTB1, RP11-404G16.2, NOP9, CTSA, ABCG5, CFI, FGL1, ABCC2, NOMO2, C4BPA, NOMO1, SERPINA7,
PROS1, RPS6KA3, SERPIND1, HGFAC, C8A, FGG, C5, CP, EPHX1, CFH, NR1H4, SLC13A5, COL27A1, BAAT, PROC, CYP2C9, GJB1, NID1, C4B_2, PXDC1, ENTPD5, ABCC6, AHSG, AOX1, A1CF,
C4A, NR1I2, ACSM5, UGT2B7, C3, TMBIM1, TDO2, DUSP9, SLC22A1, CFB, KHNYN, MAT1A, APOM, SERPINA5, ACSL4, HSD17B6, SERPINA4, GPC3, RP5-966M1.6, ASGR2, PRODH2, PLG, INHBC, TM4SF5, RP11-903H12.5,
ALB, KNG1, FURIN, PCSK6, ASGR1, FGA, SEMA4G, HGD, P4HB, HPX, SERPINA3, OAF, AFM, MST1P2, TMEM37, MST1, MOGS, TJP2, ITIH3, TGFBR2, CERS2, ORM1, SERPINF2, RBP4, SEPHS2,
F7, ORMDL3, MATN3, BHMT2, POR, PAH, ANO6, HYAL1, APOH, F2, AKR1C4, GAA, C6, NUCB1, RP11-407N17.3, SERPINA1, GK, CYP2C8, ARG1, APOA5, FGB, G6PC1, GLUD1, SLC12A4, SLCO1B1,
TM9SF4, ABCG8, SERPINF1, CYP27A1, AGXT, GCKR, F11, C1RL, SELENOP, SMLR1, MTND4P20, ORM2, FTCD, BPIFB2, GLYCTK, PC, APOA2, SLC22A7, ANGPTL3, SLC39A14, HAO1, TGOLN2, UGT2B27P, SDF4, ITIH2,
MBL2, SLC39A7, TF, HNMT, AGFG2, C4B, SLC5A9, CFHR5, NAGLU, F9, AMBP, SLC38A3, IL13RA1, HLF, APOC3, PCYT2, C8B, CPB2, FNDC3B, VTN, APOC1, LRP5, ITIH4, IGFBP1, MGAT1,
FMO5, FABP1, DPYS, SERPINC1, UGT2B10, LAMP1, H6PD, C1S, ADH6, ATRN, ANG, HDLBP, SEC16B, RRBP1, HPD, MAN1A1, PCK2, ITIH1, C2orf72, HPN, HPR, APOC4-APOC2, F5, SLC2A2, C2
